Gene list: cdkn2c
Organism: Homo sapiens
Source: Harmonizome dataset GeneRIF Biological Term Annotations
Set type: biological term
Association: gene-biological term associations from literature-supported statements describing functions of genes
Measurement: association by literature curation
cyclin-dependent kinase inhibitor 2C (p18, inhibits CDK4). The protein encoded by this gene is a member of the INK4 family of cyclin-dependent kinase inhibitors. This protein has been shown to interact with CDK4 or CDK6, and prevent the activation of the CDK kinases, thus function as a cell growth regulator that controls cell cycle G1 progression. Ectopic expression of this gene was shown to suppress the growth of human cells in a manner that appears to correlate with the presence of a wild-type RB1 function. Studies in the knockout mice suggested the roles of this gene in regulating spermatogenesis, as well as in suppressing tumorigenesis. Two alternatively spliced transcript variants of this gene, which encode an identical protein, have been reported. [provided by RefSeq, Jul 2008] (NCBI Entrez Gene Database, 1031)

Genes (7):
- IKZF1 (IKAROS family zinc finger 1)
- MYC (MYC proto-oncogene, bHLH transcription factor)
- CDKN1A (cyclin dependent kinase inhibitor 1A)
- KIT (KIT proto-oncogene, receptor tyrosine kinase)
- CDKN2C (cyclin dependent kinase inhibitor 2C)
- CDKN2B (cyclin dependent kinase inhibitor 2B)
- RET (ret proto-oncogene)
